Organism: Homo sapiens
Source: GTRD 20.06
Method: at least one ChIP-seq meta-cluster of the factor in the promoter, -1000 to +100 bp from the transcription start site

Bound genes (652):
SUPV3L1 CHD9 TSPAN31 UBE3B RN7SKP11 SLC35B1 AC105094.2 RGS4 RSRP1 MANCR PACSIN2 HADHB SUDS3 LINC-PINT ENAH ENSG00000262001 PES1 DTNA TEK MRPL11 PTK2 GIN1 AGBL5-AS1 ENSG00000218180 IL33R
ENSG00000240163 ENSG00000231210 ZSCAN26 LOC107984948 PJA2 ENSG00000271727 AC022706.1 TM4SF1 MAPKAPK5-AS1 RPS27A RABL2B CSE1L AC079171.1 RWDD1 MIR3681HG CXCL8 TNFRSF19 GIMAP1 MYLK ENSG00000275406 MIR100HG ENC1 RN7SKP192 DZANK1 ENSG00000197099
ENSG00000229989 ENSG00000267764 BCL9 LOC124903031 RNF25 AC009558.2 PTX3 CTNND1 DPF3 PDAP1 AIMP1 RABL2A RPL13AP21 STAM ENSG00000243243 XPNPEP3 AL109614.1 ENSG00000271779 MFSD11 BOLA1 PAK1IP1 DDX31 PPP6R3 SEC14L1 NEK6
AL445228.1 TNIK ERAP1 CACTIN CLEC3B ENSG00000180385 VPS50 ZC3H13 ADAMTSL1 ENSG00000282501 ZNF576 MIR31 WNT2B PI4KB ZNF510 ENSG00000224666 RABGAP1 AC097372.1 ENSG00000250519 ENSG00000234784 AP001267.4 ALG2 KMT2A TIGAR POLR3F
ERG RND3 POLG2 LCDR DARS2 NCOA7 TRIM22 RAP1GAP HYCC2 ENSG00000202344 ZNF585B NCLN H2BC21 AP001172.2 LOC101929470 ENPP2 PLEKHG1 AC015795.1 BCR KDM3A ENSG00000271002 LINC00964 ACTR10 CFAP418 ADK
OR10J6P ENSG00000262633 ENSG00000184220 ENSG00000225511 ZEB2 HBP1 PCBP1-AS1 ANAPC7 PNO1 PROSER1 NFKBIZ AP3M1 MIR320C1 COXFA4 FARS2 REXO1 CS VTRNA1-1 EIF4G2 LINC00426 NME7 PTPRR MTCO3P12 EPHA4 IFTAP
EFTUD2 AP003031.1 LOC100288637 SUGT1P3 PRPSAP1 LETR1 MBNL1 FOXP1 GORAB ZBTB20 CIAO2A LINC02324 FYRD1 STK36 AC115622.1 C6orf52 AC026979.3 RFX2-AS1 GOSR2 VMP1 METTL9 AL359636.1 PSMG2 LOC124905716 ITGB5
ENSG00000279838 PIN4 COG4 RAB7A TXN SLX4IP STARD13 GNA14-AS1 RCC1 CA13 RN7SKP225 TCAM1P ENSG00000249372 C2CD4B DUSP14 MGLL TSNAX-DT SPCS2 ICE1 ENSG00000205464 RUFY1 ALKBH8 SKP1 ENSG00000243193 TPM1
DIAPH1-AS1 SNORD101 KLF7 POT1 CEP128 ATAD2B TSN AZGP1P2 ANXA2 ENSG00000233766 TMEM156 ANKRD13A SP1 SRRM5 ENSG00000216378 MINCR ENSG00000259054 CYP1B1-AS1 IFRD1 RPS14 SF3B3 ENSG00000271538 MIR4477A GPR107 HJV
MAP3K7 KNL1 RPL21 SEMA4A SRSF3 RPL7AP47 ZNF383 VTI1B AC093010.2 LINC02742 ROCK1P1 IRGQ DDX3Y MIR3193 DNAAF19 RNF182 MACF1 LINC02029 FAM187A MIR99AHG PLXDC1 ZNF335 UFM1 NR3C2 DRC9
SH3BP4 RPL27P8 ARHGAP24 GINS4 CENPL BUD31 RGS5 ENSG00000256826 RBBP5 SEC24C ENSG00000237352 UROD PRCC FAM13A SLC35G2 MAP3K13 SEMA3A ADAMTS3 PSMD6-AS1 BLM HCFC1R1 ALS2 ENSG00000235945 KLHL4 TM4SF1-AS1
ENSG00000280138 MGP TTN AC142472.1 ENSG00000242244 NUP35 CKS1B SUCLG1 EPS15L1 FGF7 NUCKS1 INSYN2B THBS1 MT-TF RHEB ENSG00000275294 VSIG1 SLC38A2 NME6 FKBP7 TRAPPC3 AC025370.1 CCDC138 VWF SELENOF
ENSG00000234961 MIR4258 VCPIP1 AKAP13 FN1 CARD8 ENSG00000222460 ENSG00000234690 MEIS1 PLSCR4 SEPTIN11 AL357054.4 BBS4 IQCK-AS1 ZSCAN9 PDE7B ENSG00000256083 ENSG00000270084 GINM1 TPP2 FBXO38 NEAT1 AC131254.2 ZNF225 CRIM1
HNRNPA1 TNFSF4 AL391069.3 H3C6 LOC124904478 ZNF839 RASIP1 ARHGDIB PPWD1 ENSG00000261886 AC013472.2 SLFN12 MKKS GARIN5B NCEH1 STAM-DT LOC101929609 SLC38A4-AS1 CSNK1G3 GPRASP3 MIR4521 EMSY ENSG00000254131 FLOT1 MT-TP
TMEM50A UCK2 AC012557.1 C19orf48P WWTR1 BAG6 PPP1R11 IGF2BP2-AS1 EMC3 PCDH18 CAPRIN1 NXN RNU6-1300P FAM237A SDHAP2 RAPGEF2 LYRM4 Y_RNA HDGF DAW1 TBCK HEXIM1 MAPK13 RRAGA TGIF1
VDAC2 DIAPH1 CCT4 GFOD2 MT-RNR1 SLC7A11-AS1 NUF2 PSMA3 TAF1D MECOM MRPS33 NCBP2L ZNF271P LOC105369908 ATP5MG HHIP FRMD3 NFIB ZNF225-AS1 MREG SPAG7 DNAJC24 ENSG00000276107 BCKDHA SNORD84
NBPF1 CPNE4 SLC25A19 ELOVL6 FOXO1 AC007029.1 TSC22D3 TBL1XR1 UPF2 TRPM3 COX7A2L GORAB-AS1 TRIM41 EXOSC5 IGF1R ENSG00000233541 FEZ2 RNU6-1299P PDE11A ZNF385A FRRS1 CRY2 ZPLD1 ACTR3 ENSG00000259348
CCSER2 AL139142.1 CALCOCO1 RSL24D1 TMEM144 MAT2B MRPS22 ENSG00000270024 BANP STRN4 ST13 LINC02098 ENSG00000168852 DYNC1LI2 CLHC1 LINC00652 ENSG00000236347 HIVEP3 DYNC1LI2-DT PCBP1 ENSG00000261553 SNORD65 NPHP3 AC108134.2 RNU7-88P
NREP BX284668.6 ABCC2 ENSG00000259498 FARSB ENSG00000156273 GAN C8orf44 PPP1R16B LINC02310 VARS1 SSR3 MYL12A TNFRSF10B LINC02577 PLS1 TEX53 DMTF1 ENSG00000278969 CP YBX3 G2E3 CEP95 AC245014.1 LINC02530
ANP32E MBTPS1 ENSG00000183514 CASP10 HNRNPUL1 TPD52 NVL PKIG ARHGAP11A UACA GPR21 RBM39 STK17A RPS23 SMG6 ARHGAP11B-DT ENSG00000248993 GIMAP1-GIMAP5 SRD5A1 ABCB1 LRRC28 TCF4 OTUD4 GRPEL2 C18orf32
ANXA1 LINC01132 DNAAF10 CCNB1IP1 PRSS23 HADHA MRPS7 ENSG00000266575 ARID1A DDX39B-AS1 C19orf38 DLC1 TSNAX-DISC1 WASH3P AC009054.2 PECAM1 COPS8 ZRANB2-DT HECW2 TSNAX NUP205 EIF4ENIF1 NUP85 LINC02458 SNORD45C
ENSG00000262728 MARCHF4 SMAD7 BLCAP ARHGEF7 AC092139.1 AC118658.1 RPL35A AC087392.5 RPL23AP7 HLA-DMA ESM1 AC009154.2 SAMD4A RPL22L1 GGA3 AC074286.1 SMC2 AP001267.1 HNRNPC ANKRD50 AGBL5 DHRS9 ENSG00000272273 ENSG00000244641
LIG1 ZRANB2 SNORA30B UBN1 HECTD3 RNU2-17P COMMD1 INTS7 LIMA1 DCTN1 ST7-AS2 PSD3-AS1 ABRAXAS1P1 ABLIM1 RABGGTB STK38L TMED1 SMAD3-AS1 HS2ST1 LOC127814295 RPL23AP82 ARHGAP18 LZTFL1 MIR7111 PRICKLE2-AS3
COL4A6 ALOXE3 ARHGAP26 SRSF11 LINC02547 ZFYVE1 STAT1 ETV6 THOC6 NSUN2 H3C9P LINC02524 AC003988.1 ASXL1 PRKCH DDX39B H4C8 PDE4B TAF15 BMPR1B RPS12 RBIS RUNX1T1 PCSK1 ISG20
C4orf33 PEX26 MBNL1-AS1 PPIP5K2 NHLRC3 ENSG00000255270 HMGN4 TBC1D1 RPL9 NDC1 SMURF2 SMC4 ZNF620 PSMD1 AL627171.1 GNS AC015967.1 STEAP2 ATF7-NPFF DCAF6 CARD16 SUCO LRRC40 LINC02366 MAPKAPK5
ARID1B AXDND1 USP17L24 CEP76 UBE2E1 CALD1 HSPA9 TTC8 ENSG00000235354 AL731566.3 STAM2 NDUFB3 YAP1 LINC01013 COL4A5 SNRPN AC015813.1 VPS37A IPO13 UCHL3 CMAHP PTGES3 AC110751.1 SEC61B RIN2
ENSG00000241146 AC007849.1

Factor: HMGB2 (high mobility group box 2)
